Gene list: hsa-miR-548c-3p
Species: Homo sapiens
Database: Harmonizome dataset TargetScan Predicted Nonconserved microRNA Targets
Link: http://www.targetscan.org/cgi-bin/targetscan/vert_70/targetscan.cgi?mirg=hsa-miR-548c-3p
Set type: microRNA
Association: target gene-microRNA associations predicted using nonconserved miRNA seed sequences
Measurement: association by computational motif search

Genes (1794):
LPCAT2, EVI2B, SELENOF, TTC27, CDADC1, AOC2, BPNT1, RIN2, MOB4, DCK, RILPL2, NID1, PWP1, USP6NL, SMIM10, RRM1, CHRNA5, IL3RA, ZFP91, PROK2, FBXO45, SIAH1, CAPZA2, NUS1, PRMT2,
CDH11, EEA1, LAIR1, HSPE1-MOB4, UGT2B15, OXSM, MAMDC2, EFCAB5, PSMD7, ATP2C1, OPRK1, ODF2L, NSUN6, PLSCR1, NUP85, MTO1, SFI1, FZD3, ACKR3, RASL12, TANK, MMP8, UBD, OSTF1, UBR5,
GCN1, CEP95, ANGPTL5, POGLUT3, ANKRD30B, TOPORS, ACAD8, METTL17, MAP3K7, ERAP2, SLC39A12, RECQL, NUDCD1, PLK4, CPSF2, ZBED11, USP53, ASCC3, LINC01465, B3GALT1, MIA2, KATNA1, SLC26A11, LMBR1, GPLD1,
GIMAP7, FBXO8, EIF5B, PNISR, NUDT7, CFAP161, RIPOR2, UMOD, RWDD3, SRP14, CPNE8, CEP68, XKRYP7, RFESD, ZNF506, IAH1, KLRC1, KLRC2, MS4A6E, DDX46, E2F5, FAM168A, CLDN7, LCA5, LRP12,
ARID2, ARHGAP6, MRPL3, SLF2, POLR2H, TMEM237, DMXL2, SF3A1, BBS10, NARS2, NUP42, ID3, POLR1G, DPY19L3, MYC, LEKR1, CYP39A1, XKRY, WNT16, TBC1D31, SLC71A1, ELOVL7, PHF10, BEND7, YIPF6,
SUCLG2, ITGA1, IGF2R, KRTAP2-4, PDK1, ZNF839, SLC17A5, PCNA, DONSON, SPATA13, SLC35F4, SKIL, PSG1, YBX1, HNRNPA3, ADGRD1, SVOPL, CYP4X1, ZNF519, SYNPO2, DOCK1, CFAP61, SPEF2, ANTXR1, DROSHA,
FAM168B, UGDH, NIT2, PHF6, TMBIM6, HSD17B6, CLEC4C, OSM, ARG1, CHM, SLC6A14, ITM2B, ADNP2, NUP210, DCLK1, UBE3C, HSD17B13, PLAA, SMAD7, APC, AKIRIN1, SRRM1, DFFB, TMPO, SP100,
DDX4, MED30, HECW1, ZNF737, FAN1, SYS1, INPP5B, PGM2, VPS35, ANGPTL3, ALG10, TRMT10A, GET1, SPIN4, LPP, MED4, SET, TOMM22, SLC10A2, SLC10A7, TENM4, SLC22A3, HFM1, ABCA5, LUZP6,
ATG4A, CLCN5, TBC1D4, KYNU, RLN1, PARP12, GUCY2C, ARHGAP11A, HBS1L, SNX7, DLAT, DRAM1, HNRNPA1L2, OLIG1, LRCH1, CCL7, IFT25, PKD1L1, KRT28, AOPEP, KCNB1, SLC35G3, GAL, OSBP, SNX9,
C5orf63, ANKRD26, ADK, GNL3, PNPT1, EGFR, NR3C1, ENPP4, RNF13, GPR75, MYBL1, PCLO, RNF152, CES2, FRMD5, ARFGAP3, RBBP8, RNASE4, SNX25, AGL, SUMO1, ORC5, NR0B2, PPM1A, PCDH11X,
PCDH11Y, ARHGAP12, C15orf40, MSH2, RBMS1, CCDC88C, CCDC43, KDM4C, CFAP300, ZSCAN30, GOT1, KCNQ2, FAM185A, ZIC2, CLDN11, OPRM1, BTBD7, CHST9, MSMB, LPCAT4, EPB41L3, RNF170, HPGDS, TYR, WDR17,
PABIR1, PPAT, CAB39, ENTR1, NID2, CTSE, SMIM17, TICRR, AICDA, C1QBP, HNRNPL, CAMLG, PPHLN1, ZNF333, CXADR, DSC3, HPSE2, P2RY14, CNTLN, ANKRD33B, UGT2B17, PRKD3, REST, TIGD2, EPRS1,
CNOT12, GRK5, DQX1, RNLS, MAN1A2, RNF111, HILPDA, CDCA7L, WDHD1, CHN2, CAV1, KCNC2, LIG4, AJAP1, MGST1, PCF11, CANX, FAM120B, UFM1, PARG, SCPEP1, REV1, SMAGP, SPTLC1, KCNH5,
MYCN, PSMA8, RNF146, TTF2, ALKAL1, LIN54, ICAM1, MICU2, ZC2HC1B, ALDH1A1, SMC4, TPR, DGKB, MCMBP, DERL2, TCEAL1, RMI1, PRKAA2, COL15A1, TNFAIP8, TTLL2, RLN2, ELK4, IGF2BP3, TDRD9,
TDRD7, TDRD5, B3GALT5, MITD1, SLC16A6, GPR137B, CPT1B, P4HA1, TCHH, IRAK4, ZDHHC2, INSM2, E2F7, NAB1, TNRC6C, CDH5, ENPP3, MBL2, GPALPP1, DDX43, SNX24, ERI2, ARF6, GSTCD, BCL10,
CCDC122, PPM1K, MPPED2, SYT10, ANKRA2, MYB, ZNF449, GPRASP3, CEACAM8, STX12, ASB11, SEC62, PANK3, B3GAT2, C10orf88, DCPH1, SLC17A3, LRRN1, IL20, DDI1, ASXL2, LGMN, ZFP42, KCTD18, GPC6,
RFFL, TRIM8, SH2D1B, PDP1, AGAP5, LRRC1, RBM24, MESP2, LRRC10, MUC7, ZFP90, WBP4, BPNT2, CPVL, FCHO2, DRD5, HUS1B, GART, WFDC8, APAF1, PSMD5, MAN2A1, RGS13, CHFR, BRD1,
AKIRIN2, CCDC8, DCAF12L2, HHIP, GABRP, TRIM24, SHOX, SKP1, ARMCX1, GHR, ZC3H8, ARL6IP1, KCTD6, ALG13, NMRK1, SOX30, DTNBP1, WNT5A, DCAF12, PAPSS1, PGAP6, HPF1, ZNF766, NBEAL1, INTS7,
FAM181B, FAM110C, CPLX4, BMP3, PARD6B, PTCD2, PRORP, ATP8B4, SAXO6, RAB21, TOR1A, PER3, ZNF611, MNS1, HDIP1, HECTD2, SFXN1, PALD1, APEX1, TFPI2, MPPE1, LAMC2, CASP8, HUWE1, UGP2,
SRFBP1, RCBTB1, VTA1, CDH9, PARP8, WIPI2, RRN3, LURAP1L, GOSR1, TMEM9B, WDR36, MBD4, IRF6, ZBTB14, CD44, GAS2, FCGR2B, LRIT3, GPR180, FAS, ATF7IP2, TMEM41B, SPDYA, ST3GAL5, LAP3,
HSBP1, GTF2E2, MCMDC2, BEST2, IQGAP2, MRC2, NPVF, TTR, PRELID3B, LYPLAL1, ACYP1, APOBEC3A, APOBEC3B, SPRY2, RCAN2, GBP5, NOM1, SRBD1, PHOX2B, PHAX, ADRA2A, CDC42EP4, ADGRL3, DHRS11, CRCP,
PPP6C, ERCC6, HNRNPA1, USP14, ROCK2, TSLIG3A, HACE1, PPIG, LZIC, MTPN, TEX15, RIOX1, TUT4, ARHGAP42, NSD3, CDH13, SLAIN2, DORIP1, ARL2BP, PINK1, RPL5, HARS1, QSOX2, MAT2A, HEATR5B,
NAF1, TM7SF3, RSL1D1, NSUN7, BRD4, ACRV1, LRRC40, PWWP2A, SPTBN1, H2AZ2, EDNRB, NUFIP1, B4GALT7, TAF1, OR10W1, LRRFIP1, ACKR2, PLOD2, RAD21, SLITRK1, SLC5A3, TMX4, DAZAP2, CLCA2, TESK2,
KIAA0825, TAFA2, ABCD4, PMS2, RP1, POLK, EPS15, IFT52, GALNT3, DGKZ, ANKRD49, SPON1, INTS6, SURF4, PSMF1, DEMA1, FBXL17, GID4, CEP126, LMBRD2, PPP1R2, SGO1, PARP14, SHISA2, TRA2A,
SLC25A20, BIRC6, HAUS5, ZNF235, CFAP92, RPP30, SSMEM1, NINJ2, DRC2, P4HA3, TRIQK, LIMA1, PKP1, TMTC4, PPARGC1A, MOCS2, N4BP2, LRRC8B, PUS7L, RTL3, NFE2L3, SOX5, ZMAT1, SRSF7, COL19A1,
CRYZ, ELAVL4, ASPHD2, POMK, PTPRQ, GAPVD1, SLC25A17, SLC50A1, CLGN, DOLK, NAAA, S1PR1, PRKCE, OXR1, ARHGEF33, TMEM38B, CYB5B, PTN, STIMATE, UBE2E2, FBXO22, FBXO21, MVB12B, KL, MRPS30,
LSM11, ZNF705A, VASP, ADRB1, SLC1A3, BAZ1A, RSU1, BEND4, TUBGCP3, YIPF4, SELENOT, UBE2Q2, GCNT1, BEX1, SUGCT, TTC28, ATP7A, EZR, QPCT, C3orf62, FAT1, ZNF493, AMMECR1, LY9, AGAP9,
FCRL2, PPIA, RWDD2B, TRAK1, FGA, CASD1, NEIL2, MAML1, RNF126, OCIAD1, MUC17, ZNF423, GEM, C1orf94, TMSB4Y, BCLAF3, MRPS16, MRPS14, CDH12, MEFV, AFAP1L2, LRRIQ3, ZNRF2, SYPL1, IGFBP3,
RSAD2, STYXL2, ZHX2, KPNA5, CDO1, PRKG1, CYP2B6, TARBP1, FAM53B, ALDH2, PTBP2, SPTLC2, FCAR, DNAJB7, ATXN7L3B, KCTD7, KCTD9, ERAP1, RAB7A, NEUROD6, AP3S1, FAT4, CCDC82, VKORC1L1, BLOC1S5,
APPBP2, MYO9A, SPAG8, HAND1, FNDC3B, ATG4C, DNAJA2, ZFAND6, CNOT6L, INSIG1, TTPA, MDM2, MINPP1, TJP2, TDRD1, PDE3A, CCT5, NUDT3, FOXR2, AFAP1, COLGALT2, SGPP1, LIX1L, ZBTB41, CRISP3,
TM4SF4, RAMAC, ALOX15, SCGN, MYO3A, PLEK, SPOCK3, NCALD, ELF1, COL4A5, GGCT, GZF1, ATP5MG, CPED1, ZNF430, PTPRJ, MBD2, ZNF280D, CD46, VBP1, TMCO1, MTMR1, LINC02872, CDK1, SETDB2,
RPL18, IFRD2, TLCD3A, C2orf68, AASDHPPT, GLIPR1L2, DDX18, PM20D2, TRMT1L, SHPRH, DSTN, CSGALNACT2, CWC27, RPS10-NUDT3, VGLL3, PIP5K1B, C1GALT1, YIPF5, CHST7, KDM1B, TIAL1, PCNP, ADAM12, NAPEPLD, KCTD12,
SMU1, RFPL4B, RGS5, PLCD1, JARID2, UVSSA, LRP8, PLEKHF2, PRDM5, MS4A7, LIMCH1, IRGQ, UTP14C, DNAJC15, FXN, DNAJC11, NOX4, UBE3B, GATAD2A, PIH1D1, RPGRIP1L, ZNF708, EFHC2, SH3BGR, PDCL3,
KLHL27, ROR1, PDCD11, CALML4, CREM, BAG2, MRTO4, AK3, ZNF215, USP33, GSK3B, OXNAD1, DLG1, TRAM1L1, PRKAR1A, SLC34A2, CCNC, FAM114A1, HMGB1, VPS37A, SLC19A2, HOXD13, BRAF, RIGI, DDAH1,
TFCP2, STAG2, PLS1, MAFK, PRPF18, FLT1, FNBP1L, SLC10A3, SNF8, TCEAL8, RPEL1, RASSF3, MPG, CDK16, TCAIM, SINHCAF, URB1, RPS6KA5, SPP2, RHPN2, PRLR, EIF4G3, PLPP3, NAA16, SDCBP,
FHL5, SEPSECS, TNFSF11, ADH1B, TES, PSMC2, ZNF805, QRFPR, CCDC62, STRIP2, BORCS8, SLU7, MBLAC2, RGS7BP, LNX2, GCDH, SEPTIN14, AGMAT, LMAN1, SLC26A5, ADAMTS1, ZBTB5, ECT2, ZCCHC7, NKRF,
ZNF92, HINT3, DTHD1, RIMOC1, VIT, CSDE1, CLIP4, CIAPIN1, PRR11, SLC12A2, MIS18BP1, GOLPH3, PCK1, YTHDF1, GDF9, METTL8, ZNF682, ABRAXAS1, SEPHS1, PAPOLB, ADD3, C9orf40, GORAB, LNPEP, UNC5C,
MPHOSPH6, ASTN2, SAMD4A, OPTN, CYFIP1, SERPINB8, TMEM254, PHYH, NOTCH1, MARK1, INSYN2A, MTX2, TNKS2, TCERG1, AGAP4, AGAP6, DCPS, DAAM1, CHRNA7, ZNF33A, DSE, ENTPD4, SNAPC1, TMEFF1, MRPS11,
ZNF624, TLL1, SCML4, AHR, LAPTM4B, UHRF1, HEG1, SERPINB11, COIL, AGAP7P, MRPL42, HS3ST1, TM9SF1, NAP1L1, CMPK2, FUT4, MT1H, USP37, ATL1, CYP20A1, LRIG2, PSG11, MSANTD4, CPOX, GALNT7,
SLC25A21, COPB2, ABRA, HOXB3, ELL2, COL25A1, ELMOD2, MAST4, ZNF563, TOP2A, ZNF286A, ZNF286B, ANKH, ABCC1, KMT5B, ITPRIPL2, GPA33, TSNAX, NCEH1, RETREG2, LARP4B, CHD9, SLC43A2, MSANTD3-TMEFF1, LARP4,
LARP6, NUDT11, COPG1, CX3CR1, STC1, AGAP11, ZSCAN25, MKX, TOMM70, MYEF2, MFAP1, ASPH, GABRA4, SLC30A8, CCSER1, NNT, ZNF106, DCUN1D5, RAP2C, CORT, CENPS-CORT, DUSP10, CCDC68, SEC23B, C4orf46,
BLOC1S4, ADM, PRPF39, PALB2, JAG1, NETO2, SDHAF3, HRH2, GJA9, PIGN, NEMP1, DZANK1, ERBB4, CTBS, ZNF438, MLLT3, DHCR24, ZSWIM2, PTP4A1, DEPDC1, BAZ2B, COG3, CLDN22, IDE, MTMR12,
PDIK1L, CNGA1, TMEM47, ACSL5, STX11, ELOVL2, CWF19L1, MGAT4A, AHCYL1, GPX8, SIDT1, ZNF605, ARB2A, SPART, FLRT3, OSTM1, RABGEF1, NRP1, ARL1, CHRNA9, SPRED1, MAPK8, TMEM65, ZNF620, TIGD6,
MTREX, AP3M2, UBL3, TRAPPC13, RBFOX1, RFX3, PUM3, BRD2, GAB3, RABGAP1, FBXO30, GBA3, ERMN, MIA3, ZNF678, ARL10, TBCB, ARMCX5, CHRM5, ZBTB3, ZBTB1, LAMP1, ASAH1, SREK1IP1, TIMM50,
DMRTC2, M6PR, SSX3, TSC1, GTF2A2, R3HDM4, ADAMTS19, RHOJ, TMEM221, TPH2, AMELX, NR4A2, STEAP2, CYP27B1, AFTPH, CYRIB, ZFP36L2, BIRC2, DBF4, ROBO2, HAUS6, NR2C1, MYCT1, SLC20A2, PRTG,
PPP4R3A, KMT2C, ZNF711, ZNF713, SULT1A4, SULT1A3, TRAFD1, PSMC1, C1orf198, OTULINL, ADTRP, ASPM, RUNDC3B, ATPSCKMT, MOCS3, PRPF31, CCDC88A, MPEG1, USP25, SEPTIN8, SRSF1, PLPPR1, MLH3, MEOX1, ANKIB1,
MTMR3, KCNAB1, ADAR, RUNX2, EGF, LEPROTL1, CDS2, BCKDHB, RBM41, LIN28B, GCFC2, SYT16, GPM6A, ZNF267, ZNF606, UBE4B, DIP2A, ZNF527, RAX2, RALGAPB, BTBD2, CPEB3, PHACTR4, KRTAP2-3, EBP,
SERPINB2, ACTN2, PBLD, MYLK4, MRPS6, GTF2H1, XIRP2, ZYG11B, UTS2B, TCEAL9, MRPL19, DENND1B, NUP153, RPS24, CBX8, ZFPM2, HNRNPD, OTUB2, C5orf24, KIF21A, IER3IP1, HDAC9, WASHC4, GNA13, RECK,
NMD3, MORC1, ACBD3, REV3L, AS3MT, TM9SF4, RABL3, MYL12A, IL1RAP, MYLIP, AGO3, FAM120A, TARBP2, LIMS1, PLGLB1, PLGLB2, ZNF212, IPO8, MT1B, SHLD2, PIN4, TNFRSF10B, COL5A2, CDIN1, ANKRD7,
NCKAP5, SSX5, SSX2, PPP1R12A, ZFYVE16, WDR26, NOLC1, RCN1, TMEM167B, ZNF169, EXOC1, ANKRD40, POFUT4, SERTM1, RTP1, API5, CMTR2, MFAP3L, ERLIN2, CACNB4, PTGFR, NDUFA9, SUSD3, FMN1, ARHGEF12,
RBMX, TRAM1, SLC20A1, TOB1, DICER1, DDR1, CCDC141, MARCHF1, PCDHB5, TMTC3, PLIN1, CCN4, PTGES, DYRK1A, FIGNL1, RAB9B, SARAF, NUSAP1, CFL2, GPR4, NAMPT, THUMPD2, TNFSF13B, PCDHB13, SERTAD1,
CLIP1, SIN3A, HLA-DRA, ZNF572, PLEKHA1, MIP, ZNF22, PLCB1, RNMT, SLC11A2, PIWIL1, PABPC4, BARX2, ADPRM, FGFBP3, CSTF2T, SHC4, GRIPAP1, MKLN1, GATA6, FSAF1, SSX2B, MTF2, TMEM106B, SPIC,
AKAIN1, TGIF1, DDC, PDCL, ACTN1, RAPGEF6, LSM6, UBA5, NT5C1B, DMRT1, RBM25, ITGB1, CDCA8, ZNF33B, COL6A1, MROH9, TNFRSF21, HSPG2, TAC3, ZNF626, WDR47, VPS29, PTGES3, CNKSR3, AUTS2,
KNL1, POM121, NSL1, SMAD5, CLIC2, SEH1L, SCAF11, TMEM132B, NHERF1, SUFU, TMEM181, TMEM53, FZD7, GDPD1, CEP72, KAZN, FUT9, MT1F, UTP25, MTRR, UBR2, DIDO1, MSANTD3, ZC2HC1A, DPH6,
RPRD2, GRM1, AMELY, TXNDC16, SLC38A4, HACD2, LYPLA1, DENND6A, SLC39A10, MCPH1, ADH7, MMP20, GNG10, DNAJC25-GNG10, HYCC1, TBC1D8B, CUBN, C12orf76, TJP1, SLCO4C1, RSPO2, DRAM2, CCN2, HCCS, SPIDR,
IQCH, AFM, EHBP1, IRAK3, SUZ12, DCAF4L2, EXOG, CTR9, POM121C, ZBTB6, ST13, C6orf62, SOX6, GOLGA4, SLCO3A1, ZNF285, ZNF780A, ATM, MIER1, TENT4B, RC3H1, ZBTB10, CALCR, POLR2D, IL7,
TFE3, ZNF28, BDP1, COG6, NHSL1, SLC12A1, DNMBP, C2CD5, SERBP1, CS, ARHGAP10, RPF1, POP4, AIMP1, F5, GAPT, DUSP4, SATB1, NADK, RAG2, OTOF, BMPR1A, SLC7A11, SEC61A1, TMEM255A,
PCNX1, NLGN3, ZNF417, MPC2, TPD52L3, RAB27B, PABIR2, BLOC1S6, CTSC, PDGFC, STRAP, ZNF277, HERC3, TWSG1, ODF2, MTPAP, BRWD3, TBC1D15, FHL2, EHF, PSAP, GNA14, TMEM132D, NPAT, MARCKS,
EDNRA, MORC3, CAV2, KCNC1, RUFY2, TRIM22, AKAP11, AGO4, DISC1, JPH1, ARMH4, MT1E, MT1G, GLRX, XIAP, PTBP3, RRAS2, TMEM213, DDX52, LANCL2, NUDT21, TMEM87A, TET1, MMRN1, TSSK1B,
FEM1A, ZNF32, ETV3, MICAL2, PIKFYVE, GRPEL2, BCAT2, CAMSAP2, ERC2, SLC37A3, HJV, TRUB1, SLC44A1, PDZK1, PHYHIPL, PARP16, ETFBKMT, ARRDC3, TGFBR1, ATF6, STK3, THRSP, UBE2H, EIF5, PLEKHB2,
MYOM2, GOSR2, SLC30A9, TNC, SLC15A4, DSG2, KCNJ2, FYRD1, DCUN1D1, LMO7, RNF168, IRAK2, PRICKLE1, ADAMTS5, ADAMTS3, ALDH7A1, VCPKMT, PDE6A, MLLT10, ABCC9, COL4A3, ZMAT4, ZNF587, NTRK2, ZCWPW2,
RPL36A, SNRPF, ZDHHC15, RLBP1, TMEM229A, MAK, HOXC9, ICE1, CENPC, TLCD4, IL1RN, METTL9, POP1, SYT15, TAF12, PAN3, DUSP5, DUSP7, ADGRG6, CPS1, SRD5A3, SLC18A1, GLDN, ZFHX3, LRRC4,
ACSBG2, KCNV2, COPS8, NPY1R, BUB3, TMEM138, NREP, ATAD2, HOXD8, CALHM2, SALL3, GPR12, DRC8, ZBP1, ANKRD6, DAZL, CSNK1A1, RUNX1T1, HS3ST5, PLA2G4D, B4GALT5, PDCD7, LSS, EIF4E3, EIF4ENIF1,
SLC7A5, ARMCX3, MGAT1, NFAT5, DDX10, LAMP2, LIMK2, ZNF292, CHAF1B, ZNF829, SMG1, HMGB2, DNAJB9, PLS3, ADAMTS16, CTIF, EIF2S1, PFKFB2, NPL, SSH2, PRPS2, TP53TG3, PTGS2, SLC39A14, MTX3,
TTC3, B3GNT5, AFF1, AGFG1, HIPK1, KIF23, SMS, BET1, ZSCAN23, WDR55, TP53TG3B, KDM6A, SNAP25, DOCK3, ZNF714, SLC16A9, MTTP, RTN3, TPBG, TMTC1, ZNF662, CD164, ZEB2, HOMER1, ZNF587B,
DDIT4L, ADO, CD1E, EFNA5, ZNF492, SEC23IP, TGFBR3, RLIG1, COL4A4, MBNL3, SRSF8, KLF11, PLCXD3, STAM, SERTAD4, CLEC3A, RAB11FIP2, CBLN4, HOXC6, RBMX2, NPNT, FARP1, LEF1, CREBZF, CCDC126,
MTSS1, HSDL1, SOAT1, TMEM170B, TBC1D9, FRMD4B, HS2ST1, FAM228A, ASB7, TBC1D24, FDXACB1, GBP2, GBP1, DARS2, ADPGK, C19orf12, EPB41L5, KCNA4, SLC7A6, TSPAN17, ZNF652, SLC25A36, CDH20, SLC4A7, HERC4,
KLK9, ZNF592, SLC31A2, MUC15, RFC1, CD55, KRAS, ADAM9, CAMK2D, EMX2, EVA1A, SPOP, PSMD8, PLA2R1, SELENOP, OXGR1, RGS18, TCEA1, ITGBL1, H2AJ, TRMT2B, SVIP, GRIA3, FRS2, TAF4,
SCLY, WDR72, WDR76, BAG5, KANK1, LPAR4, DCAF8L1, SNRNP40, NHS, RFC3, ABCD2, HUNK, KCTD4, CDYL2, ABHD18, PPIP5K2, TCF4, POLR1B, CEP41, METTL21A, MAP3K1, SH3GL2, GJB7, CAND1, LGALS8,
CDK14, TBC1D5, MSI1, COQ7, FOXJ1, STX6, TTLL5, TCIM, RAB20, PER2, ATF5, ZNF792, HIBADH, PLEKHG7, DIRAS2, ORAI1, RAB6D, DENND5A, CDC42, RCCD1, EDEM3, LUC7L3, KATNAL2, ATP8A1, SBNO1,
CNTNAP3B, PNMA1, SOX11, PSD3, FOXA2, ISG20L2, NDST3, THAP2, TENT5D, ZNF507, FGD4, ARAP2, MLLT11, ABCC3, DNM3, CFHR5, SRSF2, HNF4A, DNAJC6, DDX47, TENT4A, GNAI1, AGT, RAB11FIP1, SUB1,
GOLGA6L9, MIB1, S1PR2, SGSM2, CACNG4, ST3GAL6, BLNK, SOCS2, FRK, FRMD4A, MAP6D1, GPBP1L1, TRIM32, ESCO2, ELOVL6, ELOVL4, SUGT1, SND1, SFTPA1
